OMIM Gene-Disease Associations
Organism: Homo sapiens
Source: Harmonizome
Disease- or phenotype-causing gene mutations for heritable human diseases or phenotypes curated from biomedical publications

## nemaline myopathy 5, amish type
Genes: TNNT1

## proliferative vasculopathy and hydraencephaly-hydrocephaly syndrome
Genes: FLVCR2

## myopathy, centronuclear, 4
Genes: CCDC78

## orthostatic hypotensive disorder of streeten
Genes: OHDS

## {aneurysm, intracranial berry, 10}
Genes: ANIB10

## cardiomyopathy, dilated, 1i
Genes: DES

## muscular dystrophy, limb-girdle, type 2q
Genes: PLEC

## ?congenital disorder of glycosylation, type iy
Genes: SSR4

## optic atrophy plus syndrome
Genes: OPA1

## cartilage-hair hypoplasia
OMIM mapping confirmed by DO. [SN]. (Human Disease Ontology, DOID_14773)
Genes: RMRP

## chromosome 16p11.2 deletion syndrome, 220kb
Genes: BMIQ16

## epilepsy, hot water, 1
Genes: HWE1

## corneal dystrophy, fuchs endothelial, 4
Genes: SLC4A11

## miyoshi muscular dystrophy 1
Genes: DYSF

## muscular dystrophy, limb-girdle, type 2j
Genes: TTN

## cardiomyopathy, dilated, 1kk
Genes: MYPN

## palmoplantar keratoderma, nonepidermolytic, focal
Genes: KRT16

## microphthalmia with coloboma 3
Genes: VSX2

## myeloproliferative disorder with eosinophilia
Genes: PDGFRB

## epilepsy, progressive myoclonic 6
Genes: GOSR2

## 5-fluorouracil toxicity
Genes: DPYD

## {metabolic syndrome, protection against}
Genes: MTTP

## ?partial lipodystrophy, congenital cataracts, and neurodegeneration syndrome
Genes: CAV1

## chromosome 15q24 deletion syndrome
Genes: SIN3A

## chromosome 4q32.1-q32.2 triplication syndrome
Genes: TRIP4Q32.1Q32.2

## prader-willi-like syndrome
Genes: MAGEL2

## {osteoarthritis-5}
Genes: GDF5

## palmoplantar keratoderma, epidermolytic
Genes: KRT1, KRT9

## hypertensive nephropathy
Genes: HNP1

## major depressive disorder 1
Genes: MDD1

